GO term: vitamin-K-epoxide reductase (warfarin-sensitive) activity
Species: Xenopus tropicalis
Database: Gene Ontology annotations
Description: Catalysis of the reaction: phylloquinol + a protein with a disulfide bond = phylloquinone + a protein with reduced L-cysteine residues.
Identifier: GO:0047057
Parent terms: is a oxidoreductase activity, acting on CH or CH2 groups, disulfide as acceptor
Aspect: molecular function
Evidence codes: IBA biological aspect of ancestor; IEA electronic annotation

Genes annotated directly (2):
- vkorc1 (vitamin K epoxide reductase complex, subunit 1): enables, IEA; IBA
- vkorc1l1 (vitamin K epoxide reductase complex subunit 1 like 1): enables, IEA; IBA
